Organism: Streptococcus pyogenes
Source: iModulonDB, dataset modulome
Method: independent component analysis of an RNA expression compendium
Expression variance explained: 1.12%

Member genes:
- naiP (SP5448_04135): MFS transporter [Function unknown]
- yecS (SP5448_06030): amino acid ABC transporter permease [Inorganic ion transport and metabolism]
- XK27_08715 (SP5448_06035): ABC transporter substrate-binding protein [Function unknown]
- nylA (SP5448_06040): amidase [Translation, ribosomal structure and biogenesis]
- pyrE (SP5448_06045): orotate phosphoribosyltransferase [Nucleotide transport and metabolism]
- pyrF (SP5448_06050): orotidine 5'-phosphate decarboxylase [Nucleotide transport and metabolism]
- carB (SP5448_06335): carbamoyl phosphate synthase large subunit [Nucleotide transport and metabolism]
- carA (SP5448_06340): carbamoyl phosphate synthase small subunit [Nucleotide transport and metabolism]
- pyrB (SP5448_06345): aspartate carbamoyltransferase catalytic subunit [Nucleotide transport and metabolism]
- pyrP (SP5448_06350): uracil permease [Nucleotide transport and metabolism]
- pyrR (SP5448_06355): phosphoribosyl transferase [Nucleotide transport and metabolism]

iModulon: PyrR iModulon
Regulator: PyrR
Category: Uncharacterized
Overlap with the known regulon: precision 64%, recall 100%
